NR1H2 (nuclear receptor subfamily 1 group H member 2)
Homo sapiens, ChEA3 tissue library, hematopoietic

Content: genes co-expressed with the factor in samples of this tissue

Co-expressed genes (300):
HCG4P11, PPP1R26P1, RP11-386D6.3, FAM220A, SLC35D2, RP5-1049N15.2, AC005351.1, WDFY2, MEP1AP4, RP11-274J2.1, SF3B1, FAM220BP, RP11-482L11.1, SELENOO, TRIM39, MAGI3, FAM220CP, REXO1, RP13-104F24.3, TEDC2, RP11-359P18.7, PLAGL2, TSSC4, SMAD4, FURIN,
BSG, FZR1, RPSAP64, PLEKHM2, UBAP1, HLA-C, FBRS, PNPLA2, TRAPPC14, HLA-A, PPP1R15A, FKBP8, CIRBP, MAF1, UBALD1, ANAPC2, LMF2, BACC1, EHD1, COPE, ACADS, NUCB1, DCAF15, RELL1, CBX5P1,
HLA-B, SCYL1, FBXW5, FAU, KLF13, SLC75A1, EEF1D, GUK1, RNH1, R3HDM4, CHPF2, FOXO4, AKAP8L, OS9, UBXN6, DPP7, RHOT2, ARAF, ABHD17A, HLA-E, TSPO, EMP3, ZC3H12A, MKNK2, SLC3A2,
JUNB, MAP2K3, ARPC1B, GRK6, WDR81, ZNF628, CAPN1, MOB2, SUN2, ZNF668, TSC22D4, ARL8A, LIMD2, ACADVL, GABARAPL1, RAB1B, ABTB1, RGCC, PPP2R5B, ICAM3, CSRNP1, SPATA2L, TPP1, ADAM8, BAK1,
STX11, VSIR, LMNA, CLCN7, DNAJB2, RNF166, RALGDS, FMNL1, ARHGAP45, RAB5C, GRINA, EGLN2, PER1, TYK2, WDTC1, RELA, PIM3, AC012314.1, AC012314.2, AC012314.3, AC012314.4, AC012314.5, AC012314.6, FOSL2, GRN,
MAP3K3, EDF1, MIDN, HPS1, NAPA, TMEM259, NPEPL1, CORO1A, CYBA, NDOR1, JUND, CHMP1A, EIF4H, RBM38, MLF2, LAPTM5, BCL3, ARF5, BCL2L1, PNPLA6, ATXN7L3, DMTN, GPX1, MAN2B1, UBA7,
AMDHD2, PGGT1B, AP5Z1, AC009506.2, EHBP1L1, CLASRP, SLC25A39, TCIRG1, ARF1, EFHD2, USP20, TMBIM1, GNB2, MBD6, H1-10, IKBKG, SQSTM1, ARHGAP4, RAB35, RAD23A, GRK2, RP11-958N24.1, GSK3A, PPP1R12C, SBNO2,
NAPRT, PARP10, OAZ1, THEMIS2, APH1A, IER2, ARHGEF1, ZNF598, SH3GLB2, ZC3H3, SNAPC2, ULK1, KLF16, ATP6AP1, HSF1, CCDC71L, HNRNPL, USF2, ITGB2, MAFG, EIF1, ADGRE5, RALY, PGAP6, OSBPL5,
TWF2, ZBTB7B, ARFGAP1, ATP6V0C, CLPTM1, RP11-1212A22.1, STK11, BOLA3P3, KIFC2, GMIP, HDAC10, CIC, ZFP36, PPP1R9B, ZNF787, INPPL1, PKD1P1, WBP2, SUPT5H, BRD2, PHF1, CORO1B, WASH5P, DNM2, RAB11B,
PLEKHO2, SPI1, UBC, MEF2D, ELF4, SKIC2, FES, CHMP4B, SLC2A1, OGFR, ARHGDIA, HGS, ZC3H7A, SH3BP5L, CDC34, MTCH1, SLC36A1, GTPBP6, DBNL, SLC10A3, ARRB2, CNTROB, BAG6, RARA, PCBP1,
PPAN-P2RY11, FERMT3, LRCH4, ELOVL1, PPDPF, STARD3, TELO2, GTPBP1, ESRRA, TNFRSF14, RIN3, RELT, MCL1, CNPY3, YPEL4, LTB4R2, CSNK1D, PREX1, CHST2, NEURL4, SLC6A9, LCN6, ZYX, AKT1, MAPK8IP3,
ABHD16B, DDX39B, UBA52, RP11-343C2.11, MID1IP1, POFUT1, MINK1, RNPEPL1, IMPDH1, ORMDL3, ACHE, H1-0, DGKZ, DOHH, ZNF316, DEDD2, TAGLN2, FLII, MXD4, CFL1, DRAP1, LRP10, TOM1, ZNF653, NFKBIL1
